GO term: lens fiber cell apoptotic process
Species: Bos taurus
Database: Gene Ontology annotations
Description: Any apoptotic process in a lens fiber cell. Lens fiber cells are elongated, tightly packed cells that make up the bulk of the mature lens in a camera-type eye.
Identifier: GO:1990086
Parent terms: is a epithelial cell apoptotic process
Aspect: biological process
Evidence codes: IEA electronic annotation

Genes annotated directly (1):
- SIX3 (SIX homeobox 3): involved in, IEA
